GO term: intraciliary transport involved in cilium assembly
Species: Sus scrofa
Database: Gene Ontology annotations
Description: The bidirectional movement of large protein complexes along microtubules within a cilium that contributes to cilium assembly.
Identifier: GO:0035735
Parent terms: is a intraciliary transport; part of cilium assembly
Aspect: biological process
Evidence codes: IBA biological aspect of ancestor; IEA electronic annotation

Genes annotated directly (7):
- DYNC2LI1 (dynein cytoplasmic 2 light intermediate chain 1): involved in, IEA; IBA
- CEP131 (centrosomal protein 131): involved in, IEA; IBA
- IFT74 (intraflagellar transport 74): involved in, IBA; IEA
- PCM1 (pericentriolar material 1): involved in, IEA
- IFT81 (intraflagellar transport 81): involved in, IEA
- IFT56 (intraflagellar transport 56): involved in, IBA
- SSX2IP (SSX family member 2 interacting protein): involved in, IBA; IEA
